SEPT3
Homo sapiens, miEAA, NPInter mature

microRNAs (105):
hsa-miR-1-3p, hsa-miR-106a-3p, hsa-miR-1204, hsa-miR-1208, hsa-miR-122-3p, hsa-miR-1226-3p, hsa-miR-124-3p, hsa-miR-125b-1-3p, hsa-miR-1268a, hsa-miR-128-3p, hsa-miR-1285-3p, hsa-miR-1299, hsa-miR-130a-3p, hsa-miR-1322, hsa-miR-137-3p, hsa-miR-139-3p, hsa-miR-140-3p, hsa-miR-142-3p, hsa-miR-147a, hsa-miR-151a-3p, hsa-miR-181a-3p, hsa-miR-181b-5p, hsa-miR-181c-3p, hsa-miR-181d-5p, hsa-miR-1972,
hsa-miR-2054, hsa-miR-206, hsa-miR-20b-3p, hsa-miR-2110, hsa-miR-218-2-3p, hsa-miR-224-3p, hsa-miR-23a-3p, hsa-miR-23b-3p, hsa-miR-23c, hsa-miR-26b-3p, hsa-miR-29c-3p, hsa-miR-302f, hsa-miR-30b-3p, hsa-miR-30c-1-3p, hsa-miR-31-3p, hsa-miR-3120-3p, hsa-miR-3122, hsa-miR-3126-3p, hsa-miR-3128, hsa-miR-3143, hsa-miR-3151-5p, hsa-miR-3153, hsa-miR-3169, hsa-miR-3179, hsa-miR-3189-3p,
hsa-miR-3192-5p, hsa-miR-3199, hsa-miR-3202, hsa-miR-324-3p, hsa-miR-328-3p, hsa-miR-33a-3p, hsa-miR-342-3p, hsa-miR-34a-3p, hsa-miR-34b-3p, hsa-miR-34c-3p, hsa-miR-367-3p, hsa-miR-377-3p, hsa-miR-411-3p, hsa-miR-4260, hsa-miR-4262, hsa-miR-4271, hsa-miR-4275, hsa-miR-4283, hsa-miR-4284, hsa-miR-4286, hsa-miR-4290, hsa-miR-4302, hsa-miR-433-3p, hsa-miR-449a, hsa-miR-449b-3p,
hsa-miR-449c-3p, hsa-miR-450b-3p, hsa-miR-452-3p, hsa-miR-486-3p, hsa-miR-488-3p, hsa-miR-493-3p, hsa-miR-505-3p, hsa-miR-511-5p, hsa-miR-513b-5p, hsa-miR-539-5p, hsa-miR-543, hsa-miR-548l, hsa-miR-574-3p, hsa-miR-590-3p, hsa-miR-612, hsa-miR-613, hsa-miR-623, hsa-miR-624-3p, hsa-miR-628-3p, hsa-miR-636, hsa-miR-642a-5p, hsa-miR-664a-3p, hsa-miR-671-3p, hsa-miR-758-3p, hsa-miR-765,
hsa-miR-769-3p, hsa-miR-802, hsa-miR-877-3p, hsa-miR-9-3p, hsa-miR-92a-1-5p
